CANTUZUMAB MERTANSINE
Homo sapiens, DGIdb

Targets (16):
- TUBA3C (tubulin alpha 3c): inhibitor; ChEMBL
- TUBA3E (tubulin alpha 3e): inhibitor; ChEMBL
- TUBB2A (tubulin beta 2A class IIa): inhibitor; ChEMBL
- TUBB4A (tubulin beta 4A class IVa): inhibitor; ChEMBL
- TUBB (tubulin beta class I): inhibitor; ChEMBL
- TUBA1A (tubulin alpha 1a): inhibitor; ChEMBL
- TUBA4A (tubulin alpha 4a): inhibitor; ChEMBL
- TUBB3 (tubulin beta 3 class III): inhibitor; ChEMBL
- TUBB4B (tubulin beta 4B class IVb): inhibitor; ChEMBL
- TUBA1C (tubulin alpha 1c): inhibitor; ChEMBL
- TUBA1B (tubulin alpha 1b): inhibitor; ChEMBL
- TUBB8 (tubulin beta 8 class VIII): inhibitor; ChEMBL
- TUBB2B (tubulin beta 2B class IIb): inhibitor; ChEMBL
- MUC1 (mucin 1, cell surface associated): binder; ChEMBL
- TUBB1 (tubulin beta 1 class VI): inhibitor; ChEMBL
- TUBB6 (tubulin beta 6 class V): inhibitor; ChEMBL
